Structure: hippocampus marginal layer
Species: Mus musculus
Database: Alliance of Genome Resources curated wild-type expression
Identifier: EMAPA:19041
Parent terms: part of hippocampus
Aspect: anatomical structure

Genes expressed here (8):
- Elmo1 (engulfment and cell motility 1): (TS25, RNA in situ) PMID:31521773
- Map2 (microtubule-associated protein 2): (TS25, immunohistochemistry) PMID:9223338
- Cntn2 (contactin 2): (TS26, immunohistochemistry) PMID:12397112
- Calb2 (calbindin 2): (TS25, immunohistochemistry) PMID:9223338
- Reln (reelin): (TS25, RNA in situ) PMID:31521773; (TS26, immunohistochemistry) PMID:12437591; 1 more
- Elmo3 (engulfment and cell motility 3): (TS25, RNA in situ) PMID:31521773
- Lepr (leptin receptor): (TS25, RNA in situ) PMID:32173454
- Elmo2 (engulfment and cell motility 2): (TS25, RNA in situ) PMID:31521773
